Organism: Mus musculus
Source: Mouse Genome Informatics, Mammalian Phenotype annotations of single-gene genotypes

Genes whose perturbation gives this phenotype (7):
- Mecom (MDS1 and EVI1 complex locus): Mecom<tm1Aspe>/Mecom<tm1Aspe> PMID:24316420
- Col1a1 (collagen, type I, alpha 1): Col1a1<M1Jrt>/Col1a1<+> PMID:24443344
- Adamts2 (ADAM metallopeptidase with thrombospondin type 1 motif 2): Adamts2<tm1Prc>/Adamts2<tm1Prc> PMID:29649548
- Thbs2 (thrombospondin 2): Thbs2<tm1Bst>/Thbs2<tm1Bst> PMID:9442117
- Efemp2 (epidermal growth factor-containing fibulin-like extracellular matrix protein 2): Efemp2<tm1.1Chu>/Efemp2<tm1.1Chu> PMID:26178373
- Col6a3 (collagen, type VI, alpha 3): Col6a3<tm1Chu>/Col6a3<tm1Chu> PMID:23564457; Col6a3<tm2.1Chu>/Col6a3<tm2.1Chu> PMID:24563484; Col6a3<tm2.1Chu>/Col6a3<+> PMID:24563484
- Bgn (biglycan): Bgn<tm1Mfy>/Y PMID:11978731; Bgn<tm1Mfy>/Y PMID:12102052

Phenotype: abnormal tendon collagen fibril morphology
any structural anomaly of the connective tissue bundles in the extracellular matrix of tendon tissue that are composed of collagen, and play a role in tissue strength and elasticity
Identifier: MP:0011643
Parent terms: is a abnormal tendon morphology
